# Trophoblast Cells

Organism: Homo sapiens
Source: Enrichr library PanglaoDB Augmented 2021
Set type: marker genes of a cell type
Resource: https://panglaodb.se/

Genes (130):
- ABCC3 (ATP binding cassette subfamily C member 3)
- S100A2 (S100 calcium binding protein A2)
- HOPX (HOP homeobox)
- TMEM40 (transmembrane protein 40)
- IL1R1 (interleukin 1 receptor type 1)
- LAD1 (ladinin 1)
- SMAGP (small cell adhesion glycoprotein)
- KRT17 (keratin 17)
- SH2D3A (SH2 domain containing 3A)
- NIPAL1 (NIPA like domain containing 1)
- CD4 (CD4 molecule)
- LAMC2 (laminin subunit gamma 2)
- EREG (epiregulin)
- PKP3 (plakophilin 3)
- PERP (p53 apoptosis effector related to PMP22)
- CXCL1 (C-X-C motif chemokine ligand 1)
- GJB4 (gap junction protein beta 4)
- KRT7 (keratin 7)
- TRIM29 (tripartite motif containing 29)
- SERPINB5 (serpin family B member 5)
- PLEKHG6 (pleckstrin homology and RhoGEF domain containing G6)
- ANXA8 (annexin A8)
- DSG3 (desmoglein 3)
- SERPINE1 (serpin family E member 1)
- TINAGL1 (tubulointerstitial nephritis antigen like 1)
- PLEK2 (pleckstrin 2)
- SCNN1A (sodium channel epithelial 1 subunit alpha)
- BHLHE40 (basic helix-loop-helix family member e40)
- HAND1 (heart and neural crest derivatives expressed 1)
- KRT6A (keratin 6A)
- ADGRF4 (adhesion G protein-coupled receptor F4)
- IER3 (immediate early response 3)
- PADI1 (peptidyl arginine deiminase 1)
- HES2 (hes family bHLH transcription factor 2)
- S100A14 (S100 calcium binding protein A14)
- KRT15 (keratin 15)
- CLDN4 (claudin 4)
- B4GALT1 (beta-1,4-galactosyltransferase 1)
- LAMB3 (laminin subunit beta 3)
- OVOL1 (ovo like transcriptional repressor 1)
- C6orf132 (chromosome 6 open reading frame 132)
- ANXA3 (annexin A3)
- SPRR1B (small proline rich protein 1B)
- TTPA (alpha tocopherol transfer protein)
- B3GNT3 (UDP-GlcNAc:betaGal beta-1,3-N-acetylglucosaminyltransferase 3)
- KRT6B (keratin 6B)
- SIRT1 (sirtuin 1)
- LGALS3 (galectin 3)
- CDCP1 (CUB domain containing protein 1)
- GPRC5A (G protein-coupled receptor class C group 5 member A)
- ITGB6 (integrin subunit beta 6)
- CST6 (cystatin E/M)
- GJB3 (gap junction protein beta 3)
- KRT16 (keratin 16)
- ELF5 (E74 like ETS transcription factor 5)
- MAFF (MAF bZIP transcription factor F)
- SIGLEC6 (sialic acid binding Ig like lectin 6)
- FGFBP1 (fibroblast growth factor binding protein 1)
- IGF2 (insulin like growth factor 2)
- ANXA4 (annexin A4)
- PLAUR (plasminogen activator, urokinase receptor)
- KLK10 (kallikrein related peptidase 10)
- ASCL2 (achaete-scute family bHLH transcription factor 2)
- LIF (LIF interleukin 6 family cytokine)
- PARP1 (poly(ADP-ribose) polymerase 1)
- SYT8 (synaptotagmin 8)
- TACSTD2 (tumor associated calcium signal transducer 2)
- TMEM184A (transmembrane protein 184A)
- ITPRIPL2 (ITPRIP like 2)
- NFKBIZ (NFKB inhibitor zeta)
- NECTIN4 (nectin cell adhesion molecule 4)
- BICDL2 (BICD family like cargo adaptor 2)
- CHMP4C (charged multivesicular body protein 4C)
- ELF3 (E74 like ETS transcription factor 3)
- COL17A1 (collagen type XVII alpha 1 chain)
- PPP1R13L (protein phosphatase 1 regulatory subunit 13 like)
- TFEB (transcription factor EB)
- COXFA4L3 (cytochrome c oxidase associated subunit FA4L3)
- DLX3 (distal-less homeobox 3)
- LY6D (lymphocyte antigen 6 family member D)
- GCM1 (GCM transcription factor 1)
- ERVFRD-1 (endogenous retrovirus group FRD member 1, envelope)
- KLF5 (KLF transcription factor 5)
- VDR (vitamin D receptor)
- PRRG4 (proline rich and Gla domain 4)
- KRT78 (keratin 78)
- PRSS22 (serine protease 22)
- MLANA (melan-A)
- STAR (steroidogenic acute regulatory protein)
- IL1RN (interleukin 1 receptor antagonist)
- C19orf33 (chromosome 19 open reading frame 33)
- CCL20 (C-C motif chemokine ligand 20)
- SLC6A14 (solute carrier family 6 member 14)
- RNASE7 (ribonuclease A family member 7)
- PHLDA2 (pleckstrin homology like domain family A member 2)
- TNFRSF9 (TNF receptor superfamily member 9)
- CYP24A1 (cytochrome P450 family 24 subfamily A member 1)
- SCEL (sciellin)
- CD55 (CD55 molecule (Cromer blood group))
- HLA-G (major histocompatibility complex, class I, G)
- ANXA2 (annexin A2)
- LYPD3 (LY6/PLAUR domain containing 3)
- S100A11 (S100 calcium binding protein A11)
- S100A10 (S100 calcium binding protein A10)
- GPR87 (G protein-coupled receptor 87)
- PTGES (prostaglandin E synthase)
- IL36RN (interleukin 36 receptor antagonist)
- INHBA (inhibin subunit beta A)
- ANXA8L1 (annexin A8 like 1)
- MALL (mal, T cell differentiation protein like)
- SACK1B (scaffolding CK1 anchoring protein B)
- ADAM19 (ADAM metallopeptidase domain 19)
- LCN2 (lipocalin 2)
- SFN (stratifin)
- ZC3H12A (zinc finger CCCH-type containing 12A)
- VGLL1 (vestigial like family member 1)
- PTHLH (parathyroid hormone like hormone)
- AREG (amphiregulin)
- KRT23 (keratin 23)
- FOSL2 (FOS like 2, AP-1 transcription factor subunit)
- KLF4 (KLF transcription factor 4)
- GPR157 (G protein-coupled receptor 157)
- CDX2 (caudal type homeobox 2)
- IL18 (interleukin 18)
- TNS4 (tensin 4)
- ACKR2 (atypical chemokine receptor 2)
- CGB3 (chorionic gonadotropin subunit beta 3)
- LTBR (lymphotoxin beta receptor)
- S100P (S100 calcium binding protein P)
- KRT80 (keratin 80)
